Organism: Sus scrofa
Source: Gene Ontology annotations
Aspect: biological process
Evidence codes: IEA electronic annotation

Genes annotated directly: involved in, IEA (5):
- A0A5G2R965
- IFNAR1 (interferon alpha and beta receptor subunit 1)
- IFNLR1 (interferon lambda receptor 1)
- IL10RB (interleukin 10 receptor subunit beta)
- PRELID1 (PRELI domain containing 1)

Further genes annotated to more specific terms (4):
ISCU, NUPR1, SIRT3, VCP

GO term: positive regulation of cellular respiration
Any process that activates or increases the frequency, rate or extent of cellular respiration.
Identifier: GO:1901857
Synonyms: activation of oxidative metabolic process; activation of oxidative metabolism; positive regulation of oxidative metabolic process; positive regulation of oxidative metabolism; up regulation of cellular respiration; up regulation of oxidative metabolic process
Parent terms: is a positive regulation of metabolic process; is a regulation of cellular respiration
Regulates: positively regulates cellular respiration
Child terms with annotated genes: positive regulation of mitochondrial electron transport, NADH to ubiquinone (1); positive regulation of oxidative phosphorylation (3)
